Organism: Macaca mulatta
Source: Gene Ontology annotations
Aspect: biological process
Evidence codes: IBA biological aspect of ancestor; IEA electronic annotation

Genes annotated directly: involved in, IBA; IEA (4):
- FZD10 (frizzled class receptor 10)
- FZD5 (frizzled class receptor 5)
- FZD6 (frizzled class receptor 6)
- FZD7 (frizzled class receptor 7)

Genes annotated directly: involved in, IBA (10):
FZD9, FZD3, SFRP1, SFRP5, FZD8, FZD2, FZD4, SFRP4, FRZB, SFRP2

Genes annotated directly: involved in, IEA (11):
- CSNK1E (casein kinase 1 epsilon)
- DVL3 (dishevelled segment polarity protein 3)
- TIAM1 (TIAM Rac1 associated GEF 1)
- WNT4 (Wnt family member 4)
- WNT3A (Wnt family member 3A)
- CCDC88C (coiled-coil domain containing 88C)
- RAC1 (Rac family small GTPase 1)
- MYOC (myocilin)
- WNT9B (Wnt family member 9B)
- TMEM67 (transmembrane protein 67)
- DVL2 (dishevelled segment polarity protein 2)

Further genes annotated to more specific terms (9):
WNT5A, DVL1, WNT7A, VANGL1, VANGL2, SMURF1, PRICKLE1, SMURF2, RYK

GO term: non-canonical Wnt signaling pathway
A type of Wnt signaling pathway in which Wnt binding to its receptor on the surface of a target cell results in the by propagation of the molecular signals via effectors other than beta-catenin.
Identifier: GO:0035567
Synonyms: beta-catenin-independent Wnt receptor signaling pathway; non-canonical Wnt receptor signaling pathway; non-canonical Wnt receptor signalling pathway; non-canonical Wnt-activated signaling pathway
Parent terms: is a Wnt signaling pathway
Child terms with annotated genes: Wnt signaling pathway, calcium modulating pathway (2); Wnt signaling pathway, planar cell polarity pathway (11)
